Compound: piceatannol
Species: Homo sapiens
Database: DSigDB
Evidence: ChEMBL activity

Targets (13):
- ALOX15B (arachidonate 15-lipoxygenase type B): Potency 4466.8 nM
- ATAD5 (ATPase family AAA domain containing 5): Potency 5171.4 nM; Potency 3661.1 nM
- CBX1 (chromobox 1): Potency 44668.4 nM
- DRD1 (dopamine receptor D1): Potency 580.4 nM
- EHMT2 (euchromatic histone lysine methyltransferase 2): Potency 2818.4 nM; Potency 316.2 nM; Potency 1412.5 nM; Potency 670.2 nM
- FEN1 (flap structure-specific endonuclease 1): Potency 843.7 nM
- GFER (growth factor, augmenter of liver regeneration): AC50 689.0 nM
- KDM4A (lysine demethylase 4A): Potency 44668.4 nM
- MAPT (microtubule associated protein tau): Potency 11220.2 nM; Potency 8912.5 nM; Potency 7079.5 nM; Potency 5011.9 nM
- MPHOSPH8 (M-phase phosphoprotein 8): Potency 39810.7 nM
- POLB (DNA polymerase beta): Potency 7943.3 nM
- SMN1; SMN2: Potency 31622.8 nM
- THRB (thyroid hormone receptor beta): Potency 50118.7 nM
